# BMX (BMX non-receptor tyrosine kinase)

Organism: Homo sapiens
Source: KEA3, prePPI library
Content: binding partners predicted by PrePPI

Interacting proteins (492):
MAPK15, IRAK2, SCYL3, STAT5A, CDK5, PKDCC, AXL, HSP90AB1, DDR2, IGF1R, AKT1, PKN2, EXT1, MUSK, CDK5R1, MASTL, MAPKAPK3, STAT1, STK16, PRKX, CAMK1D, KLF4, MAP3K7, CRK, DYRK4,
PRKG2, JUN, AAK1, LMTK2, MAST1, BMP4, PHKG1, FGFR2, PKN1, GAK, PRKCI, PLK2, CHUK, TNK1, LRRK1, SRMS, ARRB2, ARAF, RUFY1, CAMK2B, GAB1, HSP90AA1, TYK2, WEE1, MAPK9,
HRAS, MYLK2, TRIB3, PTK2B, ACVR1C, NTRK2, CAMKK2, CAMK4, MAP3K8, TSSK3, STRADA, ECSIT, CDK13, MESP2, DYRK1A, SBK2, PTK6, DDR1, PDGFRA, RIPK3, CDK12, SFRP2, CDK17, CLK2, GRK4,
KSR1, SCYL2, KIT, SMAD2, RUFY2, MAP3K20, NEK10, SMAD3, TNFRSF1B, MAPK12, TXK, STRADB, TWSG1, WEE2, STK33, CILK1, INSR, PSKH1, PRKCD, STAC, RET, CDKL3, TEK, CAMK1, MAP2K1,
CIT, CSNK1A1, PPP2CA, RPS6KA4, TEC, MAP2K7, APP, CDK9, NIM1K, CDK14, KRAS, GUCY2D, SPRY2, MAK, SRPK1, TTBK1, HTT, PSKH2, NRBP2, FGFR3, YES1, DIPK2B, HIPK2, GDF11, DCLK1,
HNF1A, KALRN, MAST2, TRIB2, BMP7, NUAK2, TLK1, AKT3, CDK16, ERBB3, EP300, ABI1, ERBB2, RPS6KB2, EPHB2, BMPR1A, BMPR2, TSSK6, SHC1, SCYL1, FBXO25, MKNK1, NR4A3, SIK3, CDK10,
ACVR2A, MAP2K5, NEK9, EIF2AK3, EPHB3, WNK1, VRK3, DYRK1B, CLK4, PRKCB, RAF1, PXK, MAP3K19, SVIL, PLS3, IKZF1, CAMK2D, GRK1, NEK1, NF2, STYK1, CDKL1, NRBP1, DLL3, MINK1,
STK38, HIPK1, MEST, CAMKV, IRAK4, SMAD4, PRKCA, MERTK, MAP3K12, MARK1, STK31, RPS6KB1, ERN2, TCF15, PRKD3, DIPK1B, MOS, PTCH1, SAMSN1, NUAK1, BMPR1B, CAMK2A, LMTK1, TIE1, EPHA7,
RPS6KA6, BLK, HCK, GUCY2C, MAP3K6, AMHR2, HIPK4, GRK6, PSMD4, CDK4, CSNK1A1L, MARK2, CAV1, NEK11, JAK3, EPB41L5, KSR2, FOXF1, ABL1, PRKCQ, ALK, EPHA6, DCLK3, HIPK3, PAK2,
HES7, PAK1, CSNK2A1, NTRK3, PDIK1L, FOXC1, NTRK1, SH3BP5L, EZR, EGFR, MAP3K2, TSSK4, MYLK3, NEK5, MARK4, FGFR4, EPHB1, ACVR1, RPS6KA1, ULK1, DMPK, EPHA4, PIM1, PTCH2, MELK,
MAP3K10, MAP4K5, KDR, COQ8A, EPHA1, CCND2, MAP4K4, PKN3, STK3, MAST3, BMX, RPS6KA3, FLT1, CSNK2A3, WNT3A, RIPK1, TBXT, SFN, DIPK1A, BRAF, JAK2, FES, CDK18, FLT3, ESR1,
TLX2, MAPKAPK2, FER, FOXC2, FRK, CLK1, PTPN11, ACVRL1, MYC, KDM6B, CAMK2G, TAOK2, MAPK6, CDK15, CUL3, RPS6KA2, PKMYT1, PRKCG, GRB10, ROR2, ITK, TP63, MAP2K6, CDK2, SGK3,
TESK2, SHH, LYN, MAPK7, TAOK3, FGFR1, VEGFA, FN1, EOMES, NLK, PAK5, ERN1, RAP1A, TRIB1, HAND1, PKM, ROCK1, AMH, MAPK1, SHE, DYRK2, GUCY2F, FYN, PDPK1, EPHA5,
GRK5, OSR1, ERG, STK32B, YWHAE, TLK2, MATK, CLK3, EPHA3, FGR, IRAK3, TXNRD1, BCAR1, CDK8, FLT4, ABL2, PAK4, MAP3K3, CSNK1E, IKBKE, LMTK3, STK38L, CAMK1G, MESP1, PRKACG,
CSNK1D, CDC42BPA, TRIM28, ROS1, INSRR, ULK3, TEX14, TNK2, GRB2, MAP3K5, WNK2, CDC42BPB, STK40, CTNNB1, AKT2, PTK2, MAPK4, DAPK2, CASP3, POMK, ZAP70, GRK3, CSK, TGFBR1, PTK7,
PDGFRB, NOPCHAP1, LCK, PIM3, NPR1, PRKCE, PRKG1, CDK6, EPHA8, TTBK2, BRSK2, PRKAA1, LATS2, SRC, STK35, SYK, PAK3, TNIK, RIPK2, MYLK4, TGFBR2, ROCK2, NOTCH1, DYRK3, RIOK3,
MAP3K9, NUP133, HDAC4, SOCS3, STK32A, HDAC1, STAT3, PRP4K, CDK11B, SLK, PHKG2, CDKL5, PRKACB, TTK, EPHB6, MAP2K3, STK24, MAP3K13, AURKC, CLNK, PRKCH, EYA2, EPHA10, PRKACA, PLK3,
MAPK14, STK4, ULK2, ELP1, MAST4, MAPK3, GRK2, MLKL, LRRK2, PLK1, SMAD1, DAPK3, SIK2, OXSR1, STK26, JAK1, LIMK1, RYK, CSF1R, BTK, NEK3, CDKL2, PRKD2, SNAI2, TCF21,
EPHA2, PDPK2P, TSSK2, PIM2, IRAK1, AURKA, ERBB4, NEK4, PINK1, TP53, CAMKK1, CDK1, ACVR2B, PAK6, MAP4K2, ROR1, DCLK2, MAP4K3, STKLD1, ANKK1, TBX3, LIMK2, TCF7L1, STK17B, MARK3,
HCLS1, NEK2, ACVR1B, PRKAR1A, ADRB2, MAPK13, EPHB4, MAP3K4, PRKY, MAP2K2, STK39, PLK4, PTPN21, ATM, GSK3B, MAP3K11, ILK
